# cortical component of mesenchymal stroma

Organism: Mus musculus
Source: Alliance of Genome Resources curated wild-type expression
Aspect: anatomical structure

Genes expressed here (2):
- Col6a1 (collagen, type VI, alpha 1): (TS23, RNA in situ) PMID:17452023
- Hpn (hepsin): (TS24, immunohistochemistry) PMID:35639639; (TS26, immunohistochemistry) PMID:35639639; 1 more

Further genes annotated to more specific terms (12):
- Bmp2 (bone morphogenetic protein 2)
- Cyp51 (cytochrome P450, family 51)
- Egr2 (early growth response 2)
- Esco2 (establishment of sister chromatid cohesion N-acetyltransferase 2)
- Folr1 (folate receptor alpha)
- Folr2 (folate receptor beta)
- Foxl2 (forkhead box L2)
- Foxo3 (forkhead box O3)
- Gata2 (GATA binding protein 2)
- Gata4 (GATA binding protein 4)
- Inha (inhibin alpha)
- Wwtr1 (WW domain containing transcription regulator 1)

Identifier: EMAPA:29009
Parent terms: part of mesenchymal stroma of ovary
Child terms with annotated genes: pre-granulosa cell (12); rest of cortical component of mesenchymal stroma of ovary (4)
